GO term: positive regulation of T-helper 2 cell differentiation
Species: Rattus norvegicus
Database: Gene Ontology annotations
Description: Any process that activates or increases the frequency, rate or extent of T-helper 2 cell differentiation.
Identifier: GO:0045630
Synonyms: up regulation of T-helper 2 cell differentiation; up-regulation of T-helper 2 cell differentiation; upregulation of T-helper 2 cell differentiation
Parent terms: is a positive regulation of immune effector process; is a positive regulation of type 2 immune response; is a positive regulation of T-helper cell differentiation; is a regulation of T-helper 2 cell differentiation
Regulates: positively regulates T-helper 2 cell differentiation
Aspect: biological process
Evidence codes: IEA electronic annotation; ISO sequence orthology; ISS sequence or structural similarity

Genes annotated directly (7):
- Il18 (interleukin 18): involved in, ISO
- Il4r (interleukin 4 receptor): acts upstream of or within, ISO
- Il6 (interleukin 6): acts upstream of or within, ISO
- Nlrp3 (NLR family, pyrin domain containing 3): involved in, IEA; ISO
- Prkcz (protein kinase C, zeta): involved in, ISS; ISO
- Rara (retinoic acid receptor, alpha): involved in, IEA; ISO
- Tnfsf4 (TNF superfamily member 4): involved in, IEA; ISO
